Organism: Homo sapiens
Source: Harmonizome dataset Pathway Commons Protein-Protein Interactions
Set type: interacting protein
Association: protein-protein associations from low-throughput or high-throughput protein-protein interaction data
Measurement: association by data aggregation

Genes (141):
AFF1, AFF4, AHR, APP, ASH2L, BACC1, BPTF, CCNC, CCNT1, CCNT2, CDK19, CDK8, CDK9, CHD1, CHD3, CHD8, CIITA, E2F6, EAF1, EAF2, ELL, ELL2, ELL3, ERCC1, GTF2A1,
GTF2E1, H3-3A, H3-4, HCFC1, HDAC1, HDAC2, HNF4A, ING1, ING2, INO80C, KANSL1, KAT2A, KAT2B, KAT8, KDM5A, KMT2A, LAS1L, MBD3, MCRS1, MED1, MED10, MED11, MED12, MED13, MED13L,
MED14, MED15, MED16, MED17, MED18, MED19, MED20, MED21, MED23, MED25, MED26, MED27, MED28, MED29, MED31, MED4, MED6, MED7, MED8, MED9, MGA, NCOR1, NFYA, NFYB, NFYC,
NR1D2, NRF1, PELP1, PHF20, PHF8, POLR2A, POLR2B, POLR2C, POLR2D, POLR2E, POLR2F, POLR2G, POLR2H, POLR2I, POLR2J, POLR2K, POLR2L, PRPF31, RAN, RBBP4, RBBP5, RBBP7, RELA, RNF2, RUVBL1,
RUVBL2, SAP30, SENP3, SETD7, SF3B3, SH3KBP1, SIN3A, SMARCA2, SMARCB1, SMARCC1, SMARCC2, SUPT3H, TADA3, TAF1, TAF10, TAF11, TAF12, TAF13, TAF15, TAF1B, TAF1L, TAF2, TAF3, TAF4, TAF4B,
TAF5, TAF5L, TAF6L, TAF7, TAF8, TAF9, TAF9B, TBP, TBPL1, TEX10, TP53, TRRAP, UBC, UHRF2, USF1, WDR5

Gene list: TAF6
TAF6 RNA polymerase II, TATA box binding protein (TBP)-associated factor, 80kDa. Initiation of transcription by RNA polymerase II requires the activities of more than 70 polypeptides. The protein that coordinates these activities is transcription factor IID (TFIID), which binds to the core promoter to position the polymerase properly, serves as the scaffold for assembly of the remainder of the transcription complex, and acts as a channel for regulatory signals. TFIID is composed of the TATA-binding protein (TBP) and a group of evolutionarily conserved proteins known as TBP-associated factors or TAFs. TAFs may participate in basal transcription, serve as coactivators, function in promoter recognition or modify general transcription factors (GTFs) to facilitate complex assembly and transcription initiation. This gene encodes one of the smaller subunits of TFIID that binds weakly to TBP but strongly to TAF1, the largest subunit of TFIID. Alternative splicing results in multiple transcript variants. [provided by RefSeq, Jun 2010] (NCBI Entrez Gene Database, 6878)
Link: http://www.ncbi.nlm.nih.gov/gene/6878
